GO term: regulation of cell adhesion involved in heart morphogenesis
Species: Macaca mulatta
Database: Gene Ontology annotations
Description: Any process that modulates the extent of cell adhesion contributing to the shaping of the heart.
Identifier: GO:0061344
Parent terms: is a regulation of cell adhesion
Regulates: regulates cell adhesion involved in heart morphogenesis
Aspect: biological process
Evidence codes: IEA electronic annotation

Genes annotated directly (3):
- NOTCH1 (notch receptor 1): involved in, IEA
- RBPJ (recombination signal binding protein for immunoglobulin kappa J region): involved in, IEA
- RAC1 (Rac family small GTPase 1): involved in, IEA
